Organism: Homo sapiens
Source: ChEA3 tissue library, adipose
Content: genes co-expressed with the factor in samples of this tissue

Co-expressed genes (300):
GNB1, PAFAH1B1, PAPOLA, UBXN4, SEC63, ACTR2, FAR1, LSM14A, ZDHHC6, MSN, FYRD1, BTN2A1, UBE2J1, SMNDC1, YWHAZ, PRPF38B, LUC7L2, PICALM, HNRNPR, CCNYL1, RAB14, SNRPA1, PITPNB, STX2, HNRNPUL2,
RBM26, PLS3, MSL3, ARL15, RAP1B, USP12, AC069282.6, HNRNPH1, UBL3, DPP8, UBE2K, H2AZ2, SYNJ1, PRP4K, USP4, PCNP, CLINT1, SRSF11, TGOLN2, SRSF10, ELK3, SPIN1, RALA, PALM2AKAP2, TM9SF3,
PTGES3, SMARCE1, EXOSC9, MORF4L1, CSGALNACT2, DYNC1LI2, DCAF7, STX16, HNRNPH3, RFXAP, YWHAH, ERLIN1, MTF2, UBE2G1, SACM1L, TRMT13, SEC61A2, PAK2, KBTBD2, SFPQ, UPF3B, ZFP91, TIA1, ZNF326, TSN,
PPP4R1L, PABIR2, CCNT2, TAB2, RIOK3, ANAPC4, DDX42, YWHAB, EOGT, ZNF449, CEP120, RCBTB1, CTBP2, HNRNPA2B1, UACA, ZRANB2, PTPN12, PRKAA1, SF3B1, CCNY, GORAB, SNRNP48, PABPC1, METTL4, MSRB3,
MSANTD2, ZMYND11, USP1, DEK, USP14, ADAT2, RAB6A, NR2C1, MAPRE1, C6orf62, VCPKMT, FZD6, XPO7, CEBPG, PSIP1, TSLIG3B, MAP3K7, TMX3, SLAIN2, SEPTIN7, WSB1, RMI1, SS18L1, ETS1, ADGRL4,
RAC1, ABI1, CGGBP1, LRCH1, BNIP2, CPSF6, PCMTD2, CD46, SYNCRIP, PROSER1, NCBP2, SENP6, DNM1L, MARCHF5, MFSD8, YTHDC1, CEP57, WIPF1, ARHGAP19, SS18, CAPN2, LIMA1, ZNF10, METTL14, ARL13B,
TMEM168, YTHDC2, SEPTIN2, CD2AP, GOLGA8A, STK38L, MAPK8, FAM168B, HMGB1, OSBPL9, ENAH, USPL1, PGRMC2, OTUD6B, UBQLN2, CTSO, BTN2A3P, KLF3, BCAP29, ZNF700, PPP3R1, AP3M2, TCERG1, NEK3, ELF4,
SREK1IP1, RP13-104F24.1, MEF2A, TRAF5, CUL4A, RPAP3, KPNA1, GGNBP2, SLC25A40, ARGLU1, TPM3, TAGLN2, NT5C2, TRAPPC6B, TBC1D15, BRCC3, IQCB1, ERCC3, SLFN11, CNOT6, ZNF224, ZMYM6, ESF1, PDCD6IP, UBA5,
TUBE1, SMC3, PRPF40A, DDX46, TGFBR2, ABCA11P, UFL1, NFYB, MYO6, CTNND1, KHDC4, CCDC14, SRSF8, WAC, PEA15, SEPTIN10, PSMD12, FBXO3, CTDSP2, GLYR1, KCTD10, CNEP1R1, EDEM1, TARBP1, LUC7L3,
SUZ12, NEK7, HSP90B1, ZDHHC17, CEP135, JRKL, MSL1, AP2B1, SLC25A30, PLEKHF2, ORMDL1, ENTPD4, TAOK3, CCDC174, GPBP1, SRP68, YWHAE, CALM2, CHAMP1, BCLAF1, TSPYL4, STK38, PPP2R5C, RBBP6, SASS6,
RAB27A, FBXO11, CAV1, GABPA, PPP2R5E, THOC1, VAMP4, GATAD1, HNRNPK, ZC3H7A, CREBZF, FHIP2A, BMI1, NUDT21, MED14, LRRC8C, USP7, VAMP1, SKAP2, IKZF5, CFL2, DDX17, TSPAN12, SLU7, HDAC2,
EXOG, HSP90AA1, KCTD9, FYTTD1, CRYGS, TAP2, CTNNA1, LEPROT, SLC35B3, DNAJC7, DYNLT3, LIG4, HP1BP3, ANKRD29, EIF5B, ZBTB26, CAB39, EDC3, CCDC82, KLHL23, HNRNPA1, WBP11, AP1S2, IKBKB, BLMH

Transcription factor: UBP1 (upstream binding protein 1)
